Organism: Homo sapiens
Source: miEAA, NPInter mature

microRNAs (32):
- hsa-miR-199b-3p
- hsa-miR-141-3p
- hsa-miR-600
- hsa-miR-27a-3p
- hsa-miR-4276
- hsa-miR-183-3p
- hsa-miR-215-5p
- hsa-miR-421
- hsa-miR-219a-2-3p
- hsa-miR-590-3p
- hsa-miR-30d-3p
- hsa-miR-550a-3p
- hsa-miR-582-3p
- hsa-miR-181a-2-3p
- hsa-miR-199a-3p
- hsa-miR-21-3p
- hsa-miR-4305
- hsa-miR-1305
- hsa-miR-4307
- hsa-miR-633
- hsa-miR-935
- hsa-miR-27b-3p
- hsa-miR-1248
- hsa-miR-374a-3p
- hsa-miR-192-3p
- hsa-miR-200a-3p
- hsa-miR-890
- hsa-miR-139-3p
- hsa-miR-374b-3p
- hsa-miR-340-3p
- hsa-miR-34a-3p
- hsa-miR-569

microRNA set: FAM188A
